Set: Huntington's Disease_CNS - Brain - Striatum (MMHCC)_GSE5786
Species: Homo sapiens
Database: Harmonizome dataset GEO Signatures of Differentially Expressed Genes for Diseases
Study: GSE5786
Link: http://www.ncbi.nlm.nih.gov/geo/query/acc.cgi?acc=GSE5786
Set type: disease perturbation
Association: gene-disease associations by differential expression of gene following disease perturbation
Measurement: gene expression by microarray

Increased expression (300):
SYNGR3, GPATCH8, ALKBH1, ADRM1, ABCF3, PSME3IP1, PEA15, RTN3, TSPAN13, RAB28, GTF2H5, MFAP1, SIRPA, PLXNA2, HNRNPH3, TFR2, APEX2, RBBP7, THOC2, CHKA, BAIAP2, WDR7, HACD3, CCNL1, PIAS1,
CSNK2A1, BAG4, TULP4, ESF1, SLC35F3, KATNA1, SRPX, SLC3A2, EEIG2, PDE7B, RO60, TMEM70, SH3BP1, TXLNA, TAFA5, SLC4A10, THOP1, RBM22, PFKP, G3BP2, PIN1, ELAPOR1, STK24, PKNOX1, SFPQ,
FBXO33, PAPSS1, SRRT, SMAP2, SPRY2, SAP30, SELENOM, NKX2-8, SCRG1, RAMP1, CAPRIN1, CACNA1C, SNX27, COMMD3-BMI1, ZNF367, MYO5A, NSG2, ZCCHC24, ZNF212, RPS9, RIF1, PDLIM4, FRMD6, ZNF536, DHX15,
EVI5, SGMS1, BOD1, TXNDC16, M6PR, HSPH1, CCT5, TNPO1, MORN4, TENT4B, CDC23, LIN7C, TMEM59L, PHAX, BZW1, CCDC9, AMOTL2, STUB1, PHTF1, CAPZA1, CMTM6, MTRF1L, SNAPC1, CD79B, AMD1,
CDH22, ECPAS, TSLIG3B, HDGFL3, EI24, TPP1, SERP1, CTNNB1, GNPTG, TLN1, PHF5A, UFL1, NOCT, ZFYVE21, SNX3, SFXN1, PTP4A1, COPB2, PIAS2, PTGES3, RPL18, CDHR1, LMAN2L, C18ORF21, DR1,
LHPP, MYO18A, ADD3, BNIP3, MTSS1, DDX10, LY6E, DEK, ZNF236, PSMB2, B2M, SLC71A2, JAK1, RAMP2, MORF4L2, ZNF277, LENEP, FBXO11, NAP1L1, LAMTOR1, RPL6, TMEM131, MCF2L, RPN2, PRPF39,
ZNF148, ARID1A, TJP1, AGTPBP1, UBA2, PPP1R3D, CARM1, RANBP9, HAX1, SNX25, PPP2R5E, THOC3, VGF, AP4S1, GTF2A2, OAZ1, FAM241A, PRPF38B, RBL2, ARPP19, EXOC2, TRIM9, ARCN1, POR, LCMT1,
PRKD1, RHEB, TRAPPC8, PQBP1, SAR1A, CCNT2, NPDC1, COPB1, DUSP1, KAZN, HSPB1, ERI1, PLEKHG5, GPX8, TMEM33, TSPYL4, GRAMD1A, H2AX, RNF40, VPS50, SPAG7, GTF2E2, PSAT1, NSMCE2, RNF8,
BMERB1, ATP6AP2, PELI2, MCL1, LRRC8C, CTDSPL, CPSF6, TSSK3, CLU, PSIP1, CAPZA2, INTS8, PLTP, UBR4, LAMP2, TMEM248, NRF1, PMM1, CTDSPL2, TCEA1, MSL1, CACNB4, KCNJ4, ZMYM1, SLIRP,
SPRYD3, AUP1, SH2D5, DHODH, SOWAHA, NUP58, SSBP3, FAM8A1, SNU13, DERL2, SCOC, ZKSCAN3, RMND5B, XPR1, PKP4, PIP4P2, H2AZ1, SPNS1, SLC30A5, DNAJC5, KLHDC2, HSP90AB1, PTPDC1, CAP2, PSPH,
HEXA, SRSF4, CSTF2T, FUBP1, SSRP1, CLIP1, CANX, ARPP21, PLEKHA5, RAB3IP, BCL2, ELOVL2, TNK2, HEPH, ATG4B, ASAH1, NCOR2, SELENOP, MFSD2A, DDX41, URB2, SUCO, CLIC4, SYNE1, ZCCHC18,
SCG3, GBA1, RPA1, REM2, B3GALT4, PCBP3, TBC1D10A, LXN, SLC19A1, RBMS3, PNMA8B, KIAA1143, TMX1, GSTP1, AIFM3, C1orf198, SDC4, TMEM50A, TTC19, SV2C, PUM1, TMEM64, ETV5, PSMD5, FAM171B

Decreased expression (300):
NDUFB5, GHITM, CACNA1F, ECHS1, CAND1, VPS28, OMG, TRIT1, BSG, MYEF2, SCG5, PDCD5, ATP5PB, SLC27A1, TMX2, NDUFS1, PFAS, NUDT19, NIPSNAP1, ARGLU1, UQCRB, AHCYL1, TRAP1, SYT11, CS,
TRIM41, CLPP, ECI2, SEZ6L2, GLUD1, CCDC32, SRR, PIK3CD, NDUFV3, ARF3, SNX24, HIGD2A, ECH1, KIF3A, DCAF11, EVX1, AGL, PTPN5, CYCS, LRRC38, ODR4, ALKBH8, DYNLT3, TMEM87B, LRRTM3,
GABRA1, CISD1, S100A1, GAD1, YDJC, MCEE, NDUFS2, DUSP15, IL2RB, COX5A, SUMO2, GUK1, TRAPPC1, WASF1, TBCA, SLTM, ZNF414, RAP1A, ATP5PD, PPFIBP1, DSTN, TLR3, UQCRC2, IPO8, GLRX2,
EID1, ECI1, GPR37L1, SLC50A1, ARPC4, VDAC3, LRRC34, SLC25A5, EBAG9, RAPGEF4, SYNPR, IDE, RPL10A, DBNL, BMP6, COMMD8, COX6B1, ARHGEF15, TIMM17B, RAF1, BATF2, AP1AR, DMAC2L, COX7A2, ZNF784,
USP28, HEMK2, APC, TBCEL, XAB2, PDHA1, PDCD10, PLK4, VPS36, FABP5, SDHB, NDUFA9, UFC1, COG6, PGAP4, NOL11, PARK7, USP16, FBXL4, MYO9A, KCNAB2, POLD1, HDDC2, PLEKHA2, PHYH,
CBFA2T3, UQCR11, ACTR10, MPC1, VPS29, SRSF11, SDHC, MRPS31, RBPJL, GLO1, EPHA7, BLTP3B, SNRNP25, PER1, NDUFAF8, NDUFS8, FAHD1, MRPL2, NARS1, NRAS, EPDR1, NDUFC1, LTV1, COG1, RPS17,
UNC13C, FGF1, ACO2, DUSP26, ATP5PF, MAK16, PTPRE, UBE3B, NRG2, MED8, PCNX3, AMMECR1L, TUBA4A, TK2, POLR2F, TPRG1L, NDUFB6, ABCB7, TMEM144, NDUFB7, DENR, ZMAT5, ADCY3, GABRB2, RPUSD1,
TRAPPC2, ATR, POLDIP2, ZFP37, AKAP6, ETFA, ACSL1, KLHDC8A, PCBP2, PPARGC1A, ABHD4, MINDY2, ELAC2, G3BP1, GDPD5, TIMM8A, MBLAC2, LDHB, SLC20A2, UFSP2, SLC7A10, RNF24, TDRKH, MACROD1, STARD4,
TMEM68, SEMA4F, RFTN2, BAG6, CACFD1, ATP6V1D, SLC25A39, RPS2, ANKRD37, ARRDC1, PLLP, ACOT7, PRPF4, C6orf89, CNTN1, PIGP, NUBP2, SEPTIN8, OXNAD1, NDUFA8, PGD, NDUFAF3, NDUFA5, TWF1, NDUFB11,
REXO2, GALNT1, UBAC2, MAN2C1, MAPDA, PTPN9, TRIP4, DTNBP1, SNX32, MDH1, KCTD9, CRLF3, DDX5, SRP14, DHX36, C22orf15, CYC1, ATM, TMEM9, PGAM1, SLC25A11, IDH3G, NUDT2, GPR180, INTS6L,
ENDOG, DCUN1D2, NIPA1, VPS13D, PPP1R7, EMP3, CAPNS1, OXCT1, LCMT2, SBF1, DPY30, PDP2, TPI1, TCTA, CRYZ, CYRIB, FGFBP3, ACOT9, CST3, MTX3, IFT46, GTPBP2, AURKAIP1, LGI3, PIK3CB,
ACYP1, DPY19L1, APOO, HNRNPA0, ZRANB1, KDSR, IWS1, TMEM106B, RAB1A, HMOX2, SS18L2, SEC63, NAXE, CAPN10, ATP5MF, OGT, IKZF5, NUP62, CLCC1, TIMM13, SLC35E2B, SYTL2, S100B, MEGF10, SPR
